# AZ-628

Organism: Homo sapiens
Source: DSigDB
Evidence: kinase inhibitor profiling, LINCS panel

Targets (56):
- SRC (SRC proto-oncogene, non-receptor tyrosine kinase): 0.6% of control activity at 10uM
- EPHA4 (EPH receptor A4): 0.0% of control activity at 10uM
- EPHB6 (EPH receptor B6): 2.4% of control activity at 10uM
- EPHB4 (EPH receptor B4): 0.3% of control activity at 10uM
- EPHA6 (EPH receptor A6): 0.0% of control activity at 10uM
- MAP4K4 (mitogen-activated protein kinase kinase kinase kinase 4): 10.0% of control activity at 10uM
- EPHA8 (EPH receptor A8): 2.1% of control activity at 10uM
- FLT4 (fms related receptor tyrosine kinase 4): 0.2% of control activity at 10uM
- ABL2 (ABL proto-oncogene 2, non-receptor tyrosine kinase): 12.0% of control activity at 10uM
- STK10 (serine/threonine kinase 10): 0.1% of control activity at 10uM
- CSF1R (colony stimulating factor 1 receptor): 0.1% of control activity at 10uM
- MAPK13 (mitogen-activated protein kinase 13): 9.6% of control activity at 10uM
- DDR1 (discoidin domain receptor tyrosine kinase 1): 0.0% of control activity at 10uM
- CDK11A (cyclin dependent kinase 11A): 5.4% of control activity at 10uM
- TXK (TXK tyrosine kinase): 5.6% of control activity at 10uM
- MAPK11 (mitogen-activated protein kinase 11): 0.0% of control activity at 10uM
- MAPK14 (mitogen-activated protein kinase 14): 0.0% of control activity at 10uM
- MINK1 (misshapen like kinase 1): 7.2% of control activity at 10uM
- ABL1 (ABL proto-oncogene 1, non-receptor tyrosine kinase): 1.4% of control activity at 10uM; 3.4% of control activity at 10uM; 2.6% of control activity at 10uM; 7.3% of control activity at 10uM
- EGFR (epidermal growth factor receptor): 14.0% of control activity at 10uM; 11.0% of control activity at 10uM; 15.0% of control activity at 10uM
- CIT (citron rho-interacting serine/threonine kinase): 0.1% of control activity at 10uM
- RIPK2 (receptor interacting serine/threonine kinase 2): 7.0% of control activity at 10uM
- FGR (FGR proto-oncogene, Src family tyrosine kinase): 12.0% of control activity at 10uM
- TIE1 (tyrosine kinase with immunoglobulin like and EGF like domains 1): 11.0% of control activity at 10uM
- KIT (KIT proto-oncogene, receptor tyrosine kinase): 0.6% of control activity at 10uM; 0.1% of control activity at 10uM; 1.2% of control activity at 10uM; 0.0% of control activity at 10uM
- LYN (LYN proto-oncogene, Src family tyrosine kinase): 0.3% of control activity at 10uM
- FRK (fyn related Src family tyrosine kinase): 2.8% of control activity at 10uM
- YES1 (YES proto-oncogene 1, Src family tyrosine kinase): 4.6% of control activity at 10uM
- CDK11B (cyclin dependent kinase 11B): 11.0% of control activity at 10uM
- RPS6KA6 (ribosomal protein S6 kinase A6): 3.5% of control activity at 10uM
- EPHB1 (EPH receptor B1): 1.0% of control activity at 10uM
- PDGFRA (platelet derived growth factor receptor alpha): 0.1% of control activity at 10uM
- EPHB2 (EPH receptor B2): 0.0% of control activity at 10uM
- BLK (BLK proto-oncogene, Src family tyrosine kinase): 1.0% of control activity at 10uM
- TNNI3K (TNNI3 interacting kinase): 15.0% of control activity at 10uM
- BRAF (B-Raf proto-oncogene, serine/threonine kinase): 0.0% of control activity at 10uM
- LCK (LCK proto-oncogene, Src family tyrosine kinase): 0.7% of control activity at 10uM
- RET (ret proto-oncogene): 0.2% of control activity at 10uM; 0.4% of control activity at 10uM
- PDGFRB (platelet derived growth factor receptor beta): 0.0% of control activity at 10uM
- EPHB3 (EPH receptor B3): 0.0% of control activity at 10uM
- EPHA5 (EPH receptor A5): 1.0% of control activity at 10uM
- MAP2K5 (mitogen-activated protein kinase kinase 5): 0.7% of control activity at 10uM
- MAP3K19 (mitogen-activated protein kinase kinase kinase 19): 0.9% of control activity at 10uM
- MAPK9 (mitogen-activated protein kinase 9): 1.8% of control activity at 10uM
- SRMS (src-related kinase lacking C-terminal regulatory tyrosine and N-terminal myristylation sites): 7.4% of control activity at 10uM
- FYN (FYN proto-oncogene, Src family tyrosine kinase): 3.6% of control activity at 10uM
- FLT1 (fms related receptor tyrosine kinase 1): 4.4% of control activity at 10uM
- EPHA2 (EPH receptor A2): 3.2% of control activity at 10uM
- MAP3K20 (mitogen-activated protein kinase kinase kinase 20): 6.5% of control activity at 10uM
- TNIK (TRAF2 and NCK interacting kinase): 3.4% of control activity at 10uM
- EPHA1 (EPH receptor A1): 10.0% of control activity at 10uM
- EPHA3 (EPH receptor A3): 5.1% of control activity at 10uM
- CSK (C-terminal Src kinase): 1.2% of control activity at 10uM
- RAF1 (Raf-1 proto-oncogene, serine/threonine kinase): 2.3% of control activity at 10uM
- KDR (kinase insert domain receptor): 2.3% of control activity at 10uM
- HCK (HCK proto-oncogene, Src family tyrosine kinase): 3.1% of control activity at 10uM
